PMC11852889-cancers-17-00575.nxml-Table_1-CLOCK_Genes_CLOCK
Homo sapiens, Harmonizome dataset Rummagene Transcription Factor Associations 2026

Study: PMC11852889
Set type: transcription factor
Association: gene-transcription factor associations from automated text-mining of biomedical literature
Measurement: association by text-mining

Genes (22):
BHLHE40, BTRC, CLOCK, CRY1, CRY2, CSNK1D, DBP, FBXL15, FBXL3, FBXW7, KCNMA1, NFIL3, NPAS2, NR1D2, PER1, PER2, PER3, RORA, RORB, RORC, TIMELESS, USP2
